Bivalirudin Action Pathway
Rattus norvegicus, SMPDB, Enrichment Map gene sets

Identifier: SMP0000277
Note: members projected from human orthologs

Genes (18):
- F9 (coagulation factor IX)
- F13a1 (coagulation factor XIII A1 chain)
- Fga (fibrinogen alpha chain)
- Ggcx (gamma-glutamyl carboxylase)
- Plat (plasminogen activator, tissue type)
- Fgg (fibrinogen gamma chain)
- Vkorc1 (vitamin K epoxide reductase complex, subunit 1)
- Plg (plasminogen)
- F2 (coagulation factor II, thrombin)
- F10 (coagulation factor X)
- F8 (coagulation factor VIII)
- F7 (coagulation factor VII)
- F12 (coagulation factor XII)
- Klkb1 (kallikrein B1)
- F3 (coagulation factor III, tissue factor)
- Col1a1 (collagen type I alpha 1 chain)
- Fgb (fibrinogen beta chain)
- F13b (coagulation factor XIII B chain)
